Transcription factor: PHOX2B (paired like homeobox 2B)
Species: Homo sapiens
Database: ChEA3 tissue library, adipose
Content: genes co-expressed with the factor in samples of this tissue

Co-expressed genes (300):
FOXG1, LRFN2, IFNL3, RP11-147B8.4, HM190170.1, KLK6, LRTM2, OR7E129P, AC023491.2, IGFL1, KRTAP10-9, TAS1R2, NUTM1, PRR21, OR7E145P, RP11-798K23.3, HTR1A, SPATA31D3, RUFY4, HSPB9, TTBK1, SLC6A10P, C16orf96, AC018865.5, CYP2A7P1,
KRT16P3, RSPH6A, KLK3, DNAJB8, ZIC3, SPATA31E2P, ESPNP, ASB10, POM121L3P, NXPH1, LCN9, CYP2A13, TBC1D3P2, GARIN6, LL0XNC01-16G2.1, MYADML, C3P1, CABP2, ABCD1P2, CYP2F1, CT476828.20, SPANXN2, SACK1C, RP11-216N14.5, SPATA31E1,
C19orf84, ALG3P1, USP17L13, RTL4, OR2AT2P, GOLGA6D, RP11-24M17.5, AMHR2, LHFPL4, HRH3, OR7E121P, VAX1, NEUROG1, RP11-424E7.3, EIF4E1B, DUOXA1, NALF2, CUX2, DMBX1, RASGEF1A, SPATA31B1P, OR7G2, ACTL11P, RP11-404K5.2, RP11-814E24.1,
TTC9B, SSX13P, KRTAP10-2, MFRP, OR7E59P, U82671.8, TBC1D21, KLK2, GFY, OR14J1, MAGEC3, SPDYE14, CCDC33, GOLGA8EP, RD3, AC069513.1, LILRP1, RCVRN, PNCK, RP11-605F14.2, RTP5, NAT16, USP17L6P, RP11-1379J22.7, KASH5,
LPO, SDR42E2, MTCO3P43, CT476828.21, CT476828.5, GOLGA6L22, RP11-305F5.2, ZFHX2, CYP8B1, UPK2, BARX2, BPIFB3, TLX1, MAGEA4, TLCD3B, CPN1, GRIN1, DDX11L1, RP11-989E6.11, ZDHHC22, OPTC, RSPH10B2, PPP2R2C, MPIG6B, OR10H5,
IGFN1, KRT17P4, TMEM91, C13orf42, RP11-382D8.5, ONECUT3, CRYBG2, RP11-1023L17.2, DISP3, CAPN12, CFAP99, OTOG, NRG3, ANKRD60, KCNJ18, C20orf144, DUX4L19, REXO1L6P, AC006427.2, SSX4, SSX4B, MUCL3, B3GALT5, FOXO6, TREML2,
CTB-88F18.2, SLC5A5, CICP11, RP11-390M11.1, OR5F1, LDHBP1, FGD5P1, GRK1, CPNE6, EMX1, PROM2, AC009474.1, HTR3C, KRTAP10-10, MC2R, CIMIP5, RP11-823P9.3, GOLGA8UP, KCNC1, PLEKHD1, ATP1A3, TNFRSF13B, KRTAP10-11, HAP1, USP17L11,
KRT9, U82695.5, MTCO1P25, GJB4, SLC26A9, KLF2P4, KRT3, NTRK1, MUC6, HTR1E, PRR19, KCND1, C10orf53, RP11-439M15.1, ZNF70P1, LMX1B, RHBG, RP11-98J23.1, GRM4, PNMA5, AC105339.1, CACNA1F, MTCO3P4, OR1M1, FOXP3,
CDK5R2, SLC7A9, SLC12A3, NCAN, PRSS33, NIBAN3, NR2E1, RP11-104H15.12, AC009299.4, GABRQ, DUSP15, AQP6, KLK4, RP11-848G14.5, CARMIL3, SLC8A2, PRR36, AL356289.1, OR4Q2, ASIC4, GPR55, CDHR2, CATSPERG, REXO1L1P, DNM1P31,
LPA, MAB21L4, PALM3, RIMS2, SDK2, RP1L1, RP11-240B13.2, MROH3P, GPR26, SCGB3A2, STRC, ERICH3, PLK5, PRSS56, PADI6, ZNF683, CALB1, DDX11L16, MDS2, KCNK10, GPR179, IGSF9, SOX21, OR4D8P, HMGB1P39,
KCNC3, TMEM95, TULP1, IGLON5, RP11-638L3.4, LY6G6E, HOXB13, USP17L23, AP005901.1, TUBB4A, KLK15, USP17L2, DNM1P34, APOA2, DNAH2, GABRP, COL20A1, OTOP3, ST8SIA5, SIGLEC31P, MUC4, TMEM215, TP53TG3HP, BCAN, ONECUT1,
PRR20C, SLC22A8, CHD5, ABHD12B, ITIH6, GGTLC3, MUC3A, MPPED1, SRRM4, PRSS27, MYO1A, SPATA31E3P, NECTIN4, AC027612.4, IFNL2, IGDCC3, KLHL40, TSPAN10, IZUMO2, RP11-395C17.1, SPDYE11, RP11-483E23.2, TBX6, CAPN13, SLC6A7
